GO term: retina vasculature development in camera-type eye
Species: Macaca mulatta
Database: Gene Ontology annotations
Description: The process whose specific outcome is the progression of the vasculature of the retina over time, from its formation to the mature structure.
Identifier: GO:0061298
Synonyms: retinal vasculature development
Parent terms: is a vasculature development; part of retina development in camera-type eye
Child terms with annotated genes: retina vasculature morphogenesis in camera-type eye (4)
Aspect: biological process
Evidence codes: IEA electronic annotation

Genes annotated directly: involved in, IEA (4):
ACVRL1, BMPR2, PDGFRA, PDGFRB

Further genes annotated to more specific terms (4):
- COL4A1 (collagen type IV alpha 1 chain)
- CYP1B1 (cytochrome P450 family 1 subfamily B member 1)
- FZD4 (frizzled class receptor 4)
- LRP5 (LDL receptor related protein 5)
